Organism: Homo sapiens
Source: Harmonizome dataset HMDB Metabolites of Enzymes
Set type: metabolite
Association: protein-metabolite associations by manual literature curation
Measurement: association by literature curation

Genes (8):
ACP6, AGK, ENPP6, LIPE, MGLL, MOGAT1, MOGAT2, MOGAT3

Gene set: MG(22:6(4Z,7Z,10Z,13Z,16Z,19Z)/0:0/0:0)
Link: http://www.hmdb.ca/metabolites/HMDB11587
